Organism: Homo sapiens
Source: miEAA, miRWalk GO mature

microRNAs (23):
hsa-miR-26b-5p, hsa-miR-744-5p, hsa-miR-185-5p, hsa-miR-625-5p, hsa-miR-145-5p, hsa-miR-148b-3p, hsa-miR-26a-5p, hsa-miR-1-3p, hsa-miR-24-3p, hsa-miR-29a-3p, hsa-miR-10a-5p, hsa-miR-423-5p, hsa-miR-124-3p, hsa-miR-615-3p, hsa-miR-218-5p, hsa-miR-331-3p, hsa-miR-128-3p, hsa-miR-17-5p, hsa-miR-324-5p, hsa-miR-125a-5p, hsa-miR-542-3p, hsa-miR-181a-5p, hsa-miR-222-3p

microRNA set: GO0010667 negative regulation of cardiac muscle cell apoptotic process
